peptidoglycan transmembrane transporter activity
Rattus norvegicus, Gene Ontology annotations

Enables the transfer of peptidoglycans, a class of glycoconjugates found in bacterial cell walls, from one side of a membrane to the other.

Identifier: GO:0015647
Synonyms: murein transporter activity
Parent terms: is a macromolecule transmembrane transporter activity; is a carbohydrate derivative transmembrane transporter activity
Aspect: molecular function
Evidence codes: IEA electronic annotation; ISO sequence orthology; ISS sequence or structural similarity

Genes annotated directly (2):
- Slc15a3 (solute carrier family 15 member 3): enables, ISS; IEA; ISO
- Slc15a4 (solute carrier family 15 member 4): enables, ISS; ISO
